Transcription factor: FOXO4 (forkhead box O4)
Species: Homo sapiens
Database: ChEA3 tissue library, breast
Content: genes co-expressed with the factor in samples of this tissue

Co-expressed genes (300):
CFAP77, RP11-197O8.1, MARCHF3, TMEM100, MKNK2P1, CXorf65, CCDC102A, IGHV1-12, RP11-388G3.1, RP4-633H17.2, OR51M1, MESTP2, SEMA6D, CFL1P2, YR211F11.2, IGHV1OR16-3, SPA17P1, POTEA, CTD-2553L13.7, CDH22, IGKV2-23, B3GNT2P1, IGLV7-35, FAM90A7, RP1-281E18.1,
RD3, RPS21P8, RPS26P35, ENPP7P14, OR3D1P, IGKV2D-23, GU182357.6, RP11-468N14.5, NCAPD2P1, KRTAP2-5P, RP11-266I3.8, RP11-956A19.1, PABPC1P13, PYDC2, REXO1L4P, AC009237.5, CHEK2P5, RP11-635O16.1, RP11-399L7.3, FAM90A21P, NPS, TUBB4BP4, GPR156, RP11-170L3.5, MED28P5,
RPP40P1, RP11-502M1.1, RP5-945F2.1, CTD-2302A16.2, RPS27P12, RPS5P7, HSPE1P19, OR51G1, RP11-776A13.4, RP11-466F5.4, RP11-56P9.5, SETD6P1, GFRA2, IL2RG, OR9S24P, RP11-324J13.1, SH2B1, CPLX3, TAAR9, OR4A5, RP11-32P22.1, KRTAP13-4, AL590762.11, AC152010.1, RP11-1217F2.19,
RP11-1053O12.1, MAP1LC3P, RP11-72M10.7, CCNYL3, EGLN2, RP11-293G6__B.8, IGKV1D-22, RP4-591B8.3, RP11-210H10__A.1, EFCAB8, GM2AP1, RPL7L1P12, RP11-365H23.1, PABPC1P12, RNF5P1, PCDH8P1, RP11-1007J8.1, BOD1L2, RP11-96J19.1, SMARCE1P4, CTSLP1, HOXA13, RP11-113C12.2, GLULP3, RP11-548K12.3,
RP11-216P16.7, CYP46A4P, KIR2DS5, OR5M5P, RP11-15E1.6, OR12D3, RP11-472G23.3, KB-288A10.17, AC006987.5, RPL36AP35, IGKV1-22, RP11-361A21.3, RP11-738O11.13, AC007312.3, CTD-2272G21.2, HMGB3P14, EFHB, RP11-1217F2.22, UBL4B, RP11-707O23.5, RP11-707M1.7, RP1-241P17.7, CCDC28A-AS1, BNIP3P36, HMGN2P39,
RP11-94P14.1, OSBPL9P1, SFTPC, CELA2B, MEMO1P4, AP000351.3, RP11-107C10.1, HOXA11, DRD5P2, SLC10A6, RP11-754I20.1, DEFB113, OR8U3, METTL15P3, RP11-496I2.4, AC090774.2, CNN2P3, AC004754.3, KCNT1, OR5AM1P, SLC25A6, RPA2P3, RP11-735A19.3, IMPDH1P6, RPSAP10,
ARL2BPP6, EGLN3P1, GPRASP3P1, TFPT, PDLIM1P2, RP11-158D2.1, YBX2P1, MTCO3P10, RP11-1109M24.12, AC004987.9, TEX36, RP11-392A14.9, RP4-777G9.1, RP5-1050K3.3, AL590763.16, NKX6-2, MTND5P6, OR4K6P, RP11-468N14.1, RP4-785G19.2, RPL35AP21, EIF2S2P2, RP11-30P6.1, SPTLC1P4, FUT7,
NR4A3, LRIT1, SYT7, ZNF45, RPL7L1P9, PDLIM1P3, RP11-152F13.10, SLC23A2, KRT18P64, RP11-511I11.2, AC002366.3, BRD7P4, RP11-44F14.4, AC128677.3, XTBD1P1, RP11-626K17.5, LHCGR, CNN2P2, PIK3C2B, RP11-81A1.8, CASQ1, AC125634.1, COLEC11, MTND4P4, KIR2DS1,
NPIPB1P, RP11-5P18.10, MTND4LP7, AKAP8P1, TRGVB, RP11-79C23.1, RP11-310H4.6, HS3ST5, OSTCP5, SYN1, OR7E62P, RP11-1217F2.21, RP11-157L3.11, ESRRA, RPS4XP12, DTX2P1, RP11-493E3.1, CDX4, RP11-501C14.9, KLHL26, RP11-466F5.3, TYRO3P, AC006987.6, AC002429.5, BORCS8P1,
LINC00328-2P, IFNA21, PCARE, AP1S2P1, AC004022.8, TRAPPC2B, RAP1GAP, OR2T11, RP11-989E6.11, SMARCE1P3, PGAP4, RNF126P1, TRMT112P3, PABPC1P8, RP11-548K12.10, RP11-479A21.1, TSPYL6, SPMIP7, MTCYBP29, ADCYAP1R1, BAZ2A, TBX21, TAMALIN, KLF2P2, FAM90A10,
MT1HL1, RP11-644F5.12, KARS1P2, ADAM21P1, IGLVIVOR22-1, ZP3RP, AF186192.5, DUX4L47, RP11-568G11.4, OR7E122P, SAMD7, CFL1P3, ALOX12P2, MTATP6P19, RP11-29O6.2, RP11-822E23.6, GOLGA2P3Y, RPL10AP5, FOLH1B, WBP11P1, OFD1P17, GRIA3, ARAF, RP11-192C21.3, TYW1,
MTCYBP32, FAM151B, NFKBIA, RPL21P108, TRPV3, RANBP10, RP13-36G14.3, LGALS9C, SBDS, STMN4, NDUFS5P2, WDR75, KNOP1P5, GTF2IP12, CYP2T3P, GXYLT1P3, CEACAM22P, TRADD, VN1R17P, RNF19B, RP11-582E3.4, RP11-272P10.3, DTX2, ATP2B3, ZMYND15
